Organism: Rattus norvegicus
Source: Rat Genome Database disease ontology annotations (part 2 of 2)
Further genes annotated only to more specific terms: 391
Evidence codes: IDA direct assay; IEP expression pattern; ISO sequence orthology; ISS sequence or structural similarity

Genes annotated directly: ISO from ClinVar, continued:
Cep112, Cep120, Cep170, Cep192, Cep250, Cep350, Cep41, Cep68, Cep70, Cep89, Cep95, Cep97, Cercam, Cerk, Cers2, Cers6, Cert1, Ces1d, Ces2h, Ces4a, Ces5a, Cfap206, Cfap46, Cfap58, Cfap61,
Cfap77, Cfap92, Cfap97, Cfb, Cfhr1, Cfi, Cfl1, Cgnl1, Chac1, Chaf1a, Champ1, Chchd2, Chchd2l2, Chchd3, Chchd5, Chd1, Chd2, Chd3, Chd4, Chd7, Chd8, Chd9, Chfr, Chid1, Chka,
Chl1, Chlsn, Chmp2b, Chmp7, Chodl, Chp2, Chpf2, Chrna3, Chrnb1, Chrnb3, Chst1, Chst15, Chst4, Chst7, Chtop, Chuk, Cic, Cilk1, Cimap1d, Cirbp, Cirsr, Cit, Ckap2l, Ckb, Clasp2,
Clasrp, Clcn5, Clcn7, Clcnka, Clec10a, Clec16a, Clec4e, Clec4f, Clec7a, Clic1, Clic3, Clip1, Clip2, Clip4, Clk1, Clk3, Clk4, Clmn, Cln3, Clp1, Clpb, Clptm1, Clptm1l, Clpx, Clstn1,
Clstn3, Cltc, Cluh, Cmip, Cmklr1, Cmtm5, Cmtm6, Cmtm7, Cmya5, Cnbd1, Cndp1, Cngb1, Cnksr1, Cnksr2, Cnksr3, Cnnm2, Cnot1, Cnot10, Cnot2, Cnot3, Cnot4, Cnot6l, Cnot9, Cnr1, Cntln,
Cntn2, Cntn3, Cntn4, Cntn5, Cntn6, Cntnap2, Cntnap3, Cntnap4, Cntnap5b, Coa8, Cobl, Cog4, Cog5, Col11a2, Col12a1, Col13a1, Col14a1, Col15a1, Col16a1, Col17a1, Col18a1, Col19a1, Col1a1, Col22a1, Col23a1,
Col24a1, Col25a1, Col27a1, Col28a1, Col4a2, Col4a5, Col4a6, Col5a1, Col5a2, Col5a3, Col6a3, Col6a6, Col9a1, Col9a3, Colgalt2, Commd10, Commd4, Commd8, Copa, Copb1, Copg1, Copg2, Cops3, Cops6, Coq3,
Coq5, Coq8a, Coq8b, Coro1a, Coro1b, Cotl1, Cox11, Cox7a2, Cox7c, Cpa3, Cpap, Cpeb1, Cped1, Cpne1, Cpne2, Cpne5, Cpne9, Cps1, Cpsf1, Cpsf3, Cpsf6, Cpsf7, Cpvl, Cpxm1, Cpz,
Cr1l, Cr2, Cracd, Crb1, Creb3, Creb3l2, Creb5, Crebbp, Crebrf, Crebzf, Creld2, Crlf1, Crnkl1, Crocc, Crppa, Crtc1, Cry1, Cryab, Crym, Cryzl1, Csad, Csde1, Cse1l, Csf1r, Csf2ra,
Csf2rb, Csf3r, Csgalnact1, Csgalnact2, Csk, Csmd1, Csmd2, Csmd3, Csnk1a1, Csnk1d, Csnk2b, Cspg4, Csrp2, Cstf3, Cstpp1, Ctbp2, Ctdp1, Ctdspl2, Ctnna1, Ctnna2, Ctnnbip1, Ctnnbl1, Ctns, Ctsb, Ctsc,
Ctsf, Ctsh, Ctsk, Cttnbp2, Cuedc2, Cul1, Cul2, Cul4a, Cul4b, Cul5, Cul9, Cutc, Cux1, Cwc22, Cwc27, Cwf19l2, Cxadr, Cxcl16, Cyb5b, Cyb5r2, Cyb5rl, Cyba, Cybb, Cyfip1, Cyfip2,
Cyp26c1, Cyp27b1, Cyp2c11, Cyp2j4, Cyp39a1, Cyp3a18, Cyp4v3, Cyren, Cyth2, Cyth3, Cytl1, Czib, Daam2, Dab2, Dab2ip, Dad1, Dagla, Dalrd3, Dao, Dapk1, Dapp1, Dars2, Daxx, Dazap1, Dbf4b,
Dcaf11, Dcaf13, Dcaf5, Dcaf6, Dcaf7, Dcdc2b, Dchs1, Dclk2, Dclk3, Dcp1b, Dcps, Dctn4, Dcun1d1, Ddb1, Ddb2, Ddhd1, Ddhd2, Ddias, Ddo, Ddost, Ddx10, Ddx11, Ddx20, Ddx21, Ddx24,
Ddx27, Ddx31, Ddx39a, Ddx3x, Ddx3y, Ddx41, Ddx42, Ddx43, Ddx46, Ddx5, Ddx50, Ddx55, Ddx6, Ddx60, Deaf1, Decr1, Decr2, Def6, Def8, Dele1, Dennd11, Dennd1a, Dennd1c, Dennd2b, Dennd2c,
Dennd2d, Dennd3, Dennd4a, Dennd4b, Dennd4c, Dennd5a, Dennd6a, Desi2, Dffb, Dgat2l6, Dgcr2, Dgcr8, Dgkd, Dgkg, Dgki, Dgkz, Dhodh, Dhrs11, Dhrs2, Dhrs3, Dhrs4, Dhrsx, Dhx16, Dhx30, Dhx34,
Dhx36, Dhx37, Dhx57, Dhx9, Diaph2, Diaph3, Dido1, Dip2a, Dip2b, Dip2c, Dipk1b, Dis3l, Dis3l2, Disp2, Dixdc1, Dkk3, Dlg1, Dlg4, Dlg5, Dlgap1, Dlgap3, Dlgap4, Dll3, Dlx4, Dlx5,
Dmac2l, Dmap1, Dmrt1, Dmrt3, Dmtf1, Dmtn, Dmwd, Dmxl1, Dnaaf1, Dnaaf11, Dnaaf9, Dnah1, Dnah11, Dnah12, Dnah14, Dnah17, Dnah2, Dnah3, Dnah5, Dnah7, Dnah9, Dnai1, Dnaja3, Dnajb12, Dnajb4,
Dnajc10, Dnajc13, Dnajc16, Dnajc5b, Dnajc6, Dnali1, Dnase1l1, Dnase1l3, Dner, Dnhd1, Dnm1, Dnm1l, Dnm2, Dnm3, Dnmbp, Dnmt3l, Dnph1, Dnttip2, Dock1, Dock10, Dock11, Dock2, Dock3, Dock5, Dock6,
Dock7, Dock8, Dock9, Dok6, Dok7, Dop1a, Dop1b, Dot1l, Dpf2, Dpf3, Dph2, Dpm2, Dpp10, Dpp3, Dpp4, Dpp7, Dpp8, Dpp9, Dppa2, Dpy19l4, Dqx1, Dram1, Dram2, Drc1, Drc3,
Drc4, Drc7, Drg1, Drosha, Dsc3, Dscam, Dse, Dstyk, Dtd1, Dtx1, Duox1, Dus1l, Dusp10, Dusp11, Dusp15, Dut, Dydc1, Dym, Dync1h1, Dync1i1, Dync1i2, Dync2h1, Dync2i1, Dync2li1, Dynlrb1,
Dysf, Dzank1, Dzip1, Dzip3, E2f3, E2f4, E4f1, Eaf1, Eapp, Ebf1, Ebf3, Ebna1bp2, Ebp, Ebpl, Ece1, Ech1, Ecm1, Ecpas, Ect2, Ect2l, Edc4, Edem1, Edem3, Eea1, Eef1a2,
Eef1akmt3, Eefsec, Efcab5, Efcab6, Efemp2, Efs, Eftud2, Egflam, Ehbp1, Ehd2, Ehd4, Eif2ak1, Eif2ak3, Eif2ak4, Eif2b2, Eif2b5, Eif3a, Eif3e, Eif3h, Eif3k, Eif4a2, Eif4b, Eif4g3, Eif5b, Eif6,
Elapor2, Elavl1, Elavl4, Elf2, Ell3, Elmo1, Elmo2, Elmo3, Elmod3, Elob, Elovl4, Elovl5, Elp2, Elp6, Emb, Emc10, Emc3, Emc4, Emid1, Eml3, Eno2, Eno3, Enox1, Enthd1, Entpd5,
Entpd6, Entrep1, Entrep3, Epas1, Epb41l1, Epb41l3, Epc1, Epc2, Epg5, Epha10, Epha6, Ephb1, Ephb2, Ephb3, Ephx1, Ephx2, Eps15, Eps15l1, Erbb2, Erc1, Ercc3, Ercc4, Ercc6l2, Erg28, Erh,
Eri1, Ermap, Ern1, Erp44, Esf1, Espl1, Espn, Ess2, Esyt1, Esyt2, Etfa, Etl4, Ets1, Etv5, Evc2, Evi5, Exd1, Exoc3, Exoc3l2, Exoc3l4, Exoc4, Exoc6, Exoc6b, Exoc7, Exosc10,
Exosc8, Ext2, Extl1, Eya1, F13a1, F2r, F8, Faap100, Faap24, Fads1, Fads2, Fads3, Faf1, Fah, Fahd1, Fam114a1, Fam117a, Fam120a, Fam120c, Fam124a, Fam135a, Fam135b, Fam13a, Fam13b, Fam13c,
Fam149a, Fam151b, Fam162a, Fam177a1, Fam184a, Fam193a, Fam20a, Fam222b, Fam229b, Fam234a, Fam32a, Fam3c, Fam91a1, Fancb, Fancg, Fanci, Fancm, Fank1, Fap, Far2, Farp1, Farp2, Fars2, Fastk, Fastkd1,
Fat1, Fat3, Fbf1, Fbln7, Fbn2, Fbrs, Fbxl16, Fbxl19, Fbxl2, Fbxl22, Fbxl6, Fbxo10, Fbxo17, Fbxo25, Fbxo3, Fbxo31, Fbxo32, Fbxo38, Fbxo47, Fbxo7, Fbxo9, Fbxw8, Fcamr, Fcgbp, Fcgrt,
Fchsd1, Fchsd2, Fcrl5, Fcrl6, Fcrlb, Fdcsp, Fdps, Fdxacb1, Fer, Fer1l6, Fes, Fgd2, Fgd6, Fgf12, Fgfr1, Fgfr4, Fgfrl1, Fggy, Fh, Fhip1b, Fhip2b, Fhod1, Fhod3, Fign, Fignl1,
Filip1, Firrm, Fkbp11, Fkbp15, Flacc1, Fli1, Flii, Flna, Flnb, Flot1, Flt3, Flt4, Flvcr1, Flvcr2, Fmn1, Fmnl2, Fmnl3, Fmo1, Fmo4, Fmr1, Fn1, Fnbp4, Fndc11, Fndc3a, Fndc3b,
Fndc4, Fnip1, Fnip2, Fnta, Focad, Foxj2, Foxm1, Foxp1, Foxp2, Foxp3, Foxred2, Fra10ac1, Frem1, Frem2, Frg1, Frmd3, Frmd4b, Frmd5, Frmd6, Frmpd1, Frmpd4, Fry, Fryl, Fscn3, Fsd2,
Fshr, Fsip1, Fsip2, Fstl5, Ftcd, Ftsj1, Ftsj3, Fubp1, Fubp3, Fuca1, Fus, Fut8, Fxr1, Fxyd3, Fyco1, Fyn, Fyttd1, Fzd3, Fzd6, Fzr1, G2e3, G3bp2, G6pc3, Gabpb1, Gabra2,
Gabra3, Gabrb2, Gabrb3, Gabrg3, Gak, Galc, Gale, Galk1, Galm, Galnt10, Galnt15, Galnt16, Galnt17, Galnt2, Galt, Gamt, Ganc, Gapdh, Garre1, Gas2l1, Gas2l3, Gas7, Gatad2a, Gatad2b, Gbe1,
Gbf1, Gbp1, Gbp4, Gcat, Gcc2, Gcdh, Gch1, Gckr, Gclc, Gcm1, Gcn1, Gda, Gdap2, Gdf10, Gdi2, Gem, Gemin5, Gfm1, Gfpt1, Gfpt2, Gfus, Gga1, Gga2, Gga3, Ggnbp2,
Ggt7, Ghdc, Ghitm, Gigyf2, Gimap7, Gins1, Gins3, Git2, Gjc2, Gk, Gk5, Glb1l, Glb1l2, Glb1l3, Glcci1, Glce, Glg1, Gli1, Gli2, Glis1, Glis3, Glmn, Glra1, Gls, Glud1,
Glyr1, Gmds, Gmeb1, Gmeb2, Gmfg, Gmppb, Gmpr2, Gnai3, Gnal, Gnb1l, Gnb2, Gnb4, Gnb5, Gnl3, Gnpat, Gnpda2, Gnptab, Golga2, Golga3, Golga5, Golm1, Golm2, Golph3, Golph3l, Gorasp1,
Gorasp2, Got1, Gpat2, Gpat4, Gpatch2, Gpatch4, Gpatch8, Gpbp1, Gpbp1l1, Gpc5, Gpc6, Gpd1l, Gpd2, Gpi, Gpm6b, Gpn2, Gpr107, Gpr108, Gpr137, Gpr137b, Gpr143, Gpr153, Gpr156, Gpr158, Gpr15lg,
Gpr161, Gpr176, Gpr179, Gpr37l1, Gprc5b, Gprc5c, Gps2, Gpsm2, Gpsm3, Gpx7, Gramd1b, Gramd1c, Gramd2b, Gramd4, Grb14, Greb1, Grhpr, Gria2, Gria3, Gria4, Grik2, Grik5, Grin2b, Grin2d, Grk2,
Grk5, Grm1, Grm2, Grm8, Grn, Grsf1, Grwd1, Gsap, Gsdmd, Gsdme, Gse1, Gsg1, Gsg1l, Gsk3b, Gss, Gstz1, Gtf2a1, Gtf2e1, Gtf2e2, Gtf2h3, Gtf2h4, Gtf2ird1, Gtf3c1, Gtf3c3, Gtf3c6,
Gtpbp1, Gtpbp4, Gtpbp8, Gucd1, Gucy2f, Guf1, Guk1, Gyg1, Gys1, Gzma, Gzmb, Gzmm, H3f3b, Hacd2, Hacl1, Hadhb, Hagh, Haghl, Hamp, Hao2, Hars1, Hat1, Haus2, Haus8, Hax1,
Hcfc1, Hck, Hcn1, Hcrtr2, Hcst, Hdac1, Hdac10, Hdac11, Hdac4, Hdac5, Hdac8, Hdac9, Hdgfl2, Hdip1, Hdlbp, Heatr1, Heatr5a, Heatr5b, Heatr6, Hectd1, Hectd4, Helb, Hells, Helq, Helz,
Helz2, Hemk1, Herc1, Herc2, Herpud2, Hexa, Hexd, Hfm1, Hgf, Hhat, Hhatl, Hhipl1, Hhipl2, Hibch, Hif3a, Hip1, Hipk2, Hivep1, Hivep2, Hivep3, Hjurp, Hk3, Hkdc1, Hltf, Hm13,
Hmcn1, Hmgcr, Hmgn3, Hmgxb4, Hnf4g, Hnrnpa2b1, Hnrnpc, Hnrnpdl, Hnrnpk, Hnrnpl, Hnrnpm, Hnrnpr, Hnrnpu, Hnrnpul1, Hoxa3, Hp1bp3, Hpcal1, Hps4, Hr, Hs1bp3, Hsd17b10, Hsd17b11, Hsd17b14, Hsd17b4, Hsf4,
Hsp90b1, Hspa12a, Hspa13, Hspa4, Hspa8, Hspa9, Hspbap1, Hspd1, Hspg2, Htr7, Htra2, Htra4, Htt, Hunk, Huwe1, Hvcn1, Hydin, Hykk, Hyou1, Iars1, Iars2, Ibtk, Ica1, Icam2, Icam5,
Ice1, Ice2, Icmt, Icos, Ide, Idh1, Idh3g, Idnk, Ido1, Ido2, Ifi27, Ifi44l, Ifih1, Ifitm2, Ifrd1, Ifrd2, Ift122, Ift54, Ift57, Ift88, Igdcc4, Igf1r, Igf2bp1, Igf2r, Igfals,
Igfbp3, Igsf10, Igsf21, Igsf9b, Iho1, Ikbkb, Ikzf1, Ikzf2, Ikzf3, Ikzf4, Il10ra, Il12rb1, Il12rb2, Il13ra1, Il13ra2, Il15, Il15ra, Il16, Il18, Il1b, Il1r2, Il21r, Il2rb, Il31ra, Il3ra,
Il4i1, Il4r, Il6r, Il7, Il9r, Ildr1, Ilf3, Ilkap, Impdh1, Impdh2, Impg2, Inf2, Ing4, Ino80d, Inpp1, Inpp4a, Inpp5a, Inpp5b, Inpp5f, Inpp5j, Inppl1, Insr, Ints1, Ints10, Ints11,
Ints15, Ints2, Ints3, Ints5, Ints7, Ints8, Ints9, Invs, Ipmk, Ipo13, Ipo4, Ipo5, Ipo7, Ipo8, Ippk, Iqcb1, Iqcc, Iqgap1, Iqgap2, Iqgap3, Iqsec2, Irag2, Irak2, Irak3, Irf2,
Irf3, Irf7, Irs1, Ism2, Isoc2a, Itga1, Itga11, Itga4, Itga8, Itga9, Itgal, Itgav, Itgax, Itgb1bp2, Itgb2, Itgb3, Itgb4, Itgb5, Itgb7, Itgbl1, Itih3, Itih4, Itih5, Itih6, Itk,
Itm2c, Itpk1, Itpkb, Itprid2, Itsn1, Itsn2, Ivns1abp, Izumo4, Jag1, Jak1, Jakmip1, Jam2, Jam3, Jarid2, Jcad, Jhy, Jmy, Jph4, Kalrn, Kank2, Kansl1l, Kars1, Kat2b, Kat5, Kat6b,
Katnb1, Katnbl1, Kcnab1, Kcnc3, Kcnh1, Kcnh3, Kcnh8, Kcnk2, Kcnk9, Kcnma1, Kcnmb4, Kcnq4, Kcnq5, Kcns1, Kcnt2, Kcnu1, Kctd1, Kctd15, Kctd17, Kctd19, Kctd7, Kdelr1, Kdelr2, Kdm1b, Kdm2a,
Kdm2b, Kdm3a, Kdm5a, Kdm5b, Kdm5c, Kdm5d, Kdm6a, Kdm6b, Kdsr, Khdrbs1, Khsrp, Kiaa0319, Kiaa0319l, Kiaa0586, Kiaa0930, Kiaa1549, Kif11, Kif13b, Kif15, Kif16b, Kif18a, Kif1b, Kif20b, Kif21a, Kif24,
Kif26a, Kif26b, Kif27, Kif2a, Kif2c, Kif4a, Kif6, Kifap3, Kifc3, Kirrel1, Kitlg, Klb, Klc1, Klc4, Klf12, Klf13, Klhdc1, Klhdc10, Klhdc3, Klhdc8b, Klhl10, Klhl13, Klhl18, Klhl2, Klhl20,
Klhl25, Klhl28, Klhl3, Klhl32, Klrd1, Kmo, Kmt2b, Kmt2c, Kmt2d, Kmt2e, Kmt5c, Knl1, Kntc1, Kpna1, Kpna3, Kpna4, Kpna5, Kpnb1, Kptn, Krabd3, Kremen1, Krit1, Krr1, Krt222, Krt27,
Krt79, Ksr1, Ksr2, Kyat3, L1td1, L2hgdh, L3mbtl1, L3mbtl2, L3mbtl3, Lactb, Lag3, Lair1, Lama2, Lama3, Lama4, Lamc1, Lamc3, Lamp2, Lancl2, Laptm4a, Laptm4b, Laptm5, Larp1, Larp1b, Larp4,
Larp4b, Lars2, Las1l, Lasp1, Lat, Lat2, Lats1, Lax1, Lcp1, Ldb1, Ldhc, Ldlr, Ldlrap1, Lef1, Leg1, Lemd3, Leng1, Lepr, Letm1, Lfng, Lgals12, Lgals3bp, Lgi1, Lgr5, Lhx6,
Lhx9, Lig1, Lig3, Lilrb3, Lilrb4, Limch1, Limd2, Lime1, Lin28a, Lin9, Llgl1, Llgl2, Lman2, Lmcd1, Lmf1, Lmf2, Lmln, Lmna, Lmnb1, Lmo7, Lmod2, Lmtk2, Lnp1, Lnpep, Loxl2,
Loxl4, Lpar1, Lpcat4, Lratd2, Lrba, Lrch1, Lrch3, Lrch4, Lrfn5, Lrig1, Lrp10, Lrp12, Lrp2, Lrp4, Lrp6, Lrpprc, Lrrc1, Lrrc2, Lrrc23, Lrrc27, Lrrc39, Lrrc41, Lrrc43, Lrrc47, Lrrc57,
Lrrc58, Lrrc7, Lrrfip2, Lrrtm4, Lrsam1, Lrwd1, Lsg1, Lsm14a, Lta4h, Ltb, Ltbp1, Ltbp2, Ltbp3, Ltbp4, Ltc4s, Ltk, Ltn1, Luc7l1, Ly9, Ly96, Lypd6, Lypla2, Lyst, Lyzl4, Lztfl1,
Lztr1, Lzts1, Mab21l3, Macc1, Macf1, Maco1, Macrod2, Macroh2a2, Mad1l1, Mad2l2, Madd, Maea, Maf, Maged1, Magi1, Magi2, Magi3, Maip1, Malt1, Man1b1, Man1c1, Man2a1, Man2a2, Man2b1, Man2c1,
Map1b, Map1s, Map2k3, Map2k5, Map2k7, Map3k10, Map3k13, Map3k19, Map3k2, Map3k3, Map3k4, Map3k7, Map3k8, Map4, Map4k2, Map4k3, Map4k4, Map4k5, Map7, Map7d1, Map7d2, Mapk15, Mapk3, Mapk6, Mapk7,
Mapk8ip1, Mapk8ip3, Mapk9, Mapkapk5, Mapre2, Mapt, Marchf2, Marchf6, Marco, Marf1, Mark3, Mast1, Mast2, Mast3, Mast4, Mat1a, Mat2a, Mat2b, Matcap1, Matcap2, Matn2, Mau2, Mavs, Mbd1, Mbd5,
Mbd6, Mbip, Mbnl1, Mboat1, Mboat2, Mboat7, Mbtd1, Mbtps1, Mcam, Mccc2, Mcf2, Mcfd2, Mcm3ap, Mcm4, Mcm5, Mcm8, Mcm9, Mcmbp, Mcoln2, Mcoln3, Mcph1, Mctp1, Mctp2, Mdc1, Mdga2,
Mdh1b, Mdn1, Me1, Me2, Mea1, Mecp2, Mecr, Med1, Med12, Med13l, Med14, Med15, Med16, Med17, Med24, Med25, Med27, Med31, Mef2c, Megf6, Megf8, Mei1, Meis1, Meis2, Memo1,
Men1, Mep1b, Mertk, Mettl13, Mettl21a, Mettl22, Mettl2a, Mettl3, Mettl8, Mfap2, Mfap4, Mfn1, Mfng, Mfsd1, Mfsd11, Mfsd12, Mga, Mgam, Mgat3, Mgat4a, Mgat5b, Mgst2, Mia3, Mib2, Mical1,
Mical2, Mical3, Micall1, Micall2, Mideas, Midn, Mims2, Minar1, Minpp1, Mip, Mis18bp1, Mitd1, Mki67, Mkks, Mkln1, Mknk2, Mkrn2, Mks1, Mlc1, Mlkl, Mllt1, Mllt6, Mlph, Mmaa, Mmadhc,
Mmd2, Mme, Mmp12, Mmp16, Mmp17, Mmp2, Mmp3, Mnd1, Mob3c, Mocos, Mocs1, Mocs2, Mogat1, Mogat3, Mon1a, Mon2, Morc1, Morf4l1, Mospd1, Mospd3, Mpdz, Mpi, Mpp1, Mpp3, Mpp7,
Mpped2, Mprip, Mpv17, Mpv17l2, Mpzl1, Mrap2, Mrc1, Mrc2, Mrfap1, Mri1, Mrpl1, Mrpl10, Mrpl12, Mrpl16, Mrpl18, Mrpl23, Mrpl36, Mrpl37, Mrpl4, Mrpl42, Mrpl48, Mrpl50, Mrpl58, Mrps11, Mrps12,
Mrps15, Mrps27, Mrps35, Mrps5, Ms4a6a, Msh6, Msi2, Msl3, Msrb1, Msrb2, Mst1r, Mta1, Mtbp, Mtch1, Mtch2, Mtcl1, Mtdh, Mterf1, Mtf1, Mtf2, Mtfmt, Mtfr1, Mtfr1l, Mtfr2, Mthfd1,
Mthfd2l, Mtm1, Mtmr1, Mtmr10, Mtmr11, Mtmr14, Mtmr6, Mto1, Mtor, Mtr, Mtres1, Mtrf1, Mtrr, Mtss1, Mtss2, Mttp, Mtus1, Mtus2, Mtx2, Muc16, Muc17, Muc4, Mus81, Mvb12a, Mvd,
Mvk, Mxra8, Mybbp1a, Mybl1, Mybpc2, Mybpc3, Mybph, Mycbp2, Myef2, Myg1, Myh10, Myh13, Myh7, Myh7b, Myl6, Mylk, Mylk4, Mynn, Myo10, Myo15a, Myo16, Myo18a, Myo18b, Myo1d, Myo1f,
Myo3a, Myo3b, Myo5a, Myo5b, Myo5c, Myo6, Myo7b, Myo9a, Myo9b, Myof, Myoz2, Mypn, Myrip, Mysm1, Myt1, N4bp2, N4bp2l2, Naa25, Naa35, Naa40, Naca, Nadk, Nadsyn1, Nagpa, Naip6,
Nalcn, Nampt, Nap1l4, Napsa, Nars1, Nars2, Nasp, Nat10, Nav2, Nav3, Nbas, Nbeal1, Nbeal2, Nbr1, Ncan, Ncapd2, Ncapd3, Ncapg, Ncapg2, Ncaph, Ncaph2, Ncdn, Ncf2, Nckap1, Nckap1l,
Nckap5, Nckap5l, Nckipsd, Ncln, Ncoa3, Ncoa6, Ncoa7, Ncor1, Ncstn, Ndc1, Ndc80, Ndfip1, Ndor1, Ndrg2, Ndrg3, Ndst1, Ndst3, Ndst4, Ndufa6, Ndufaf1, Ndufaf2, Ndufaf5, Ndufb5, Necab2, Necap1,
Nedd4, Nedd9, Neil2, Nek1, Nek11, Nek3, Nek9, Nelfb, Nelfcd, Nelfe, Nell2, Nemf, Neo1, Neto1, Neu1, Neurl4, Nfasc, Nfatc1, Nfic, Nfkb2, Nfkbib, Nfkbil1, Nfrkb, Nfx1, Ngdn,
Ngly1, Nherf1, Nhlrc2, Niban1, Niban2, Niban3, Nid1, Nid2, Nif3l1, Nin, Ninj1, Ninl, Nipa2, Nipal1, Nipbl, Nipsnap1, Nisch, Nkain2, Nkain3, Nkx3-2, Nlgn2, Nlgn3, Nlk, Nln, Nlrc3,
Nlrc5, Nlrp10, Nlrp14, Nlrp2, Nlrp3, Nme7, Nme8, Nmral1, Nmrk1, Nmt2, Nnmt, Nnt, Noa1, Noc2l, Nol12, Nol4, Nol6, Nol8, Nolc1, Nom1, Nono, Nop2, Nop53, Nop56, Nos1,
Notch2, Notch3, Nova1, Nox3, Nox4, Noxred1, Npas1, Npas2, Npas3, Npat, Npc1, Npdc1, Npffr1, Nphp4, Npm3, Npr1, Npr2, Nprl2, Nptn, Nr0b1, Nr1d1, Nr1d2, Nr1h3, Nr1h4, Nr1i3,
Nr2e1, Nr3c1, Nr3c2, Nr4a1, Nr5a1, Nr5a2, Nr6a1, Nrcam, Nrdc, Nrde2, Nrg1, Nrk, Nrn1, Nrn1l, Nrp1, Nrxn1, Nrxn2, Nsa2, Nsd1, Nsd3, Nsdhl, Nsg2, Nsmaf, Nsun4, Nsun5,
Nsun6, Nt5c, Nt5c1a, Nt5c2, Nt5c3b, Nt5dc2, Nt5dc3, Ntn5, Ntng1, Ntrk2, Nub1, Nucb1, Nudcd1, Nudcd3, Nudt12, Nudt22, Nudt7, Nufip2, Numb, Nup107, Nup133, Nup153, Nup155, Nup160, Nup188,
Nup210, Nup210l, Nup214, Nup35, Nup37, Nup54, Nup58, Nup85, Nup88, Nvl, Nwd1, Nxt2, Nynrin, Nyx, Oas1a, Oas2, Oas3, Oasl, Obscn, Obsl1, Oca2, Ociad1, Ociad2, Ocm, Odad1,
Odad2, Odad4, Odf2, Ogdh, Ogdhl, Ogfod2, Ogfr, Ogt, Oit3, Opa1, Ophn1, Oplah, Oprd1, Or51b6b, Orc1, Orc2, Orc5, Orc6, Os9, Osbpl1a, Osbpl3, Osbpl6, Osbpl7, Osbpl8, Osgin1,
Osmr, Ostf1, Otogl, Otud4, Otud5, Otud7b, Otulin, Oxct1, P2rx4, P2rx6, P3h4, P4ha1, P4ha2, P4ha3, P4hb, Pabpc1, Pabpc1l, Pacc1, Pacrg, Pacrgl, Pacs1, Pacsin3, Padi1, Padi3, Pafah2,
Pag1, Pah, Paics, Paip1, Paip2, Pak2, Pak4, Pam, Pan2, Pan3, Pank4, Paox, Papln, Pappa, Pappa2, Pard3, Parn, Parp10, Parp12, Parp14, Parp4, Parp6, Parp8, Parp9, Pars2,
Parva, Parvg, Pasd1, Pask, Pate2, Patj, Patl1, Paxbp1, Paxip1, Pbrm1, Pcbp2, Pcca, Pcdh1, Pcdh15, Pcdh18, Pcdh9, Pcgf2, Pcgf6, Pcid2, Pclaf, Pclo, Pcm1, Pcnp, Pcnt, Pcnx1,
Pcnx2, Pcnx3, Pcsk4, Pcsk7, Pcyox1l, Pcyt2, Pdcd11, Pdcd4, Pdcd6ip, Pdcd7, Pde10a, Pde1a, Pde1c, Pde3b, Pde4d, Pde6b, Pdgfb, Pdgfc, Pdgfrb, Pdgfrl, Pdia3, Pdia4, Pdia5, Pdk3, Pdk4,
Pdlim1, Pdlim2, Pdlim3, Pdlim5, Pds5a, Pds5b, Pdxdc1, Pdzd2, Pdzd7, Peak1, Peli3, Pelp1, Pepd, Per1, Pes1, Pex14, Pex19, Pex7, Pfas, Pfdn2, Pfkfb2, Pfkfb3, Pfkfb4, Pfkl, Pfkp,
Pfn1, Pgam5, Pgap1, Pgap6, Pgbd5, Pgd, Pgghg, Pglyrp4, Pgm1, Phactr2, Phactr4, Phb1, Phc1, Phc3, Phf12, Phf13, Phf14, Phf19, Phf2, Phf20l1, Phf21a, Phf21b, Phf3, Phf6, Phip,
Phkb, Phldb1, Phldb2, Phlpp1, Phrf1, Phtf1, Phtf2, Phykpl, Pi4k2b, Pi4ka, Pi4kb, Pias2, Pibf1, Picalm, Pidd1, Pif1, Pigk, Pign, Pigu, Pigx, Pik3c2b, Pik3c3, Pik3cg, Pik3r1, Pik3r2,
Pik3r4, Pik3r5, Pikfyve, Pilra, Pim2, Pim3, Pin1, Pinx1, Pip4k2c, Pip5k1a, Pip5k1b, Pip5k1c, Pisd, Pithd1, Pitpna, Pitpnb, Pitpnm1, Pitpnm2, Pitrm1, Piwil2, Pja2, Pkd1, Pkd1l2, Pkd2l2, Pkhd1,
Pkhd1l1, Pkm, Pkn1, Pkn2, Pkn3, Pknox1, Pknox2, Pkp1, Pkp4, Pla1a, Pla2g15, Pla2g2d, Pla2g4d, Pla2g6, Pla2r1, Plag1, Plagl1, Plat, Plaur, Plb1, Plbd1, Plbd2, Plcb1, Plcb2, Plcd1,
Plce1, Plcg1, Plch1, Plch2, Pld1, Pld2, Pld3, Pld4, Plec, Plek, Plekha1, Plekha2, Plekha4, Plekha5, Plekhb2, Plekhg1, Plekhg2, Plekhg3, Plekhg4, Plekhh2, Plekhh3, Plekhm1, Plekhm2, Plekho1, Plg,
Plk1, Plk2, Plod1, Plod3, Plpp2, Plpp4, Plrg1, Pls1, Plxdc2, Plxna1, Plxna3, Plxna4, Plxnb1, Plxnb2, Plxnb3, Plxnd1, Pmfbp1, Pml, Pms1, Pnck, Pnkp, Pnlip, Pnliprp2, Pnn, Pno1,
Pnpla1, Pnpla4, Pnpla6, Podn, Poglut2, Pogz, Pola1, Polb, Pold1, Pole2, Polh, Polm, Polq, Polr1a, Polr1b, Polr2a, Polr2b, Polr2d, Polr2e, Polr2i, Polr3b, Polr3e, Polr3h, Polrmt, Pomt1,
Pomt2, Popdc1, Popdc2, Postn, Pou2f3, Ppa1, Ppara, Ppargc1b, Ppfia1, Ppfia2, Ppfia3, Ppfibp1, Ppid, Ppig, Ppih, Ppil2, Ppip5k1, Ppip5k2, Ppm1g, Ppm1h, Ppm1m, Ppox, Ppp1cb, Ppp1cc, Ppp1r10,
Ppp1r13b, Ppp1r15b, Ppp1r16b, Ppp1r1c, Ppp1r2, Ppp1r21, Ppp1r8, Ppp1r9a, Ppp2ca, Ppp2r1a, Ppp2r1b, Ppp2r5a, Ppp2r5c, Ppp2r5d, Ppp2r5e, Ppp4r3b, Ppp6r1, Ppp6r2, Ppp6r3, Ppt1, Ppwd1, Pqbp1, Prag1, Pramef12, Prcc,
Prdm1, Prdm10, Prdm14, Prdm15, Prdm2, Preb, Prelid1, Prelid2, Prex1, Prickle3, Prim1, Prim2, Prima1, Prkaca, Prkacb, Prkag2, Prkar2a, Prkca, Prkcb, Prkcg, Prkch, Prkcq, Prkcsh, Prkd2, Prkdc,
Prkg2, Prmt2ip, Prmt5, Prmt7, Pros1, Proser3, Prox2, Prpf18, Prpf19, Prpf39, Prpf40a, Prpf4b, Prpf6, Prpf8, Prps1, Prps2, Prpsap1, Prr12, Prr14, Prrc2a, Prrc2b, Prrc2c, Prrg1, Prss12, Prss36,
Prss38, Prtg, Prune1, Prune2, Prxl2a, Psap, Psd, Psd4, Psen1, Psen2, Pskh1, Psma5, Psma7, Psmb5, Psmb7, Psmc4, Psmd1, Psmd11, Psmd12, Psmd14, Psmd3, Psmd5, Psmd6, Psmd7, Psmd9,
Psme2, Psme3, Psme4, Psmf1, Pspc1, Psph, Pstk, Pstpip1, Pstpip2, Ptar1, Ptbp1, Ptbp2, Ptcd2, Ptchd1, Ptdss1, Ptges2, Ptgfrn, Ptgis, Ptn, Ptov1, Ptp4a2, Ptp4a3, Ptpn1, Ptpn13, Ptpn14,
Ptpn18, Ptpn21, Ptpn4, Ptpn7, Ptpn9, Ptpra, Ptprb, Ptprc, Ptprd, Ptpre, Ptprg, Ptprh, Ptprj, Ptprm, Ptprn, Ptprn2, Ptprr, Ptprs, Ptpru, Ptprz1, Pttg1ip, Pum2, Pum3, Pvr, Pwwp3a,
Pxk, Qars1, Qki, Qprt, Qrich2, R3hdm1, R3hdm2, Rab11b, Rab11fip2, Rab13, Rab14, Rab19, Rab1b, Rab34, Rab3d, Rab3gap1, Rab3gap2, Rab3il1, Rab40b, Rab4a, Rab7a, Rabac1, Rabep1, Rabep2, Rabepk,
Rabgap1l, Rabgef1, Rabl6, Rack1, Rad17, Rad18, Rad23a, Rad51, Rad51ap2, Rad51b, Rad52, Rad54b, Rad54l, Rad54l2, Radil, Raf1, Rai14, Rala, Ralgapa1, Ralgapa2, Ralgapb, Ralgds, Raly, Ralyl, Ramp1,
Ran, Ranbp10, Ranbp17, Ranbp2, Ranbp3, Ranbp6, Rap1a, Rap1b, Rap1gap2, Rap1gds1, Rapgef1, Rapgef2, Rapgef5, Rapgef6, Raph1, Rara, Rars2, Rasa1, Rasa3, Rasal1, Rasal3, Rasef, Rasgef1a, Rasgef1b, Rasgef1c,
Rasgrf1, Rasgrp1, Rasgrp2, Rasgrp4, Rassf1, Rassf2, Rassf4, Raver2, Rb1cc1, Rbbp4, Rbl1, Rbl2, Rbm10, Rbm11, Rbm17, Rbm19, Rbm22, Rbm26, Rbm45, Rbm5, Rbms1, Rbms3, Rbmx2, Rbsn, Rbx1,
Rc3h1, Rc3h2, Rcbtb1, Rcc2, Rcor1, Rcor2, Rdh16, Rdh8, Rdx, Reck, Recql, Reep3, Rela, Relch, Reln, Renbp, Reps1, Reps2, Rerg, Resf1, Retsat, Rexo1, Rexo5, Rfc1, Rfc3,
Rft1, Rfx1, Rfx3, Rgl1, Rgl2, Rgs10, Rgs14, Rgs7, Rhag, Rhbdf1, Rhbdl2, Rhbdl3, Rhobtb1, Rhobtb2, Rhoc, Rhot1, Rhpn2, Ribc1, Ric1, Rictor, Rif1, Rilp, Rimbp2, Rims2, Rin3,
Ripor2, Rit2, Rlig1, Rmdn3, Rmnd1, Rmnd5b, Rmp64, Rnaseh2a, Rnd2, Rnd3, Rnf111, Rnf123, Rnf126, Rnf130, Rnf138, Rnf139, Rnf14, Rnf144a, Rnf145, Rnf168, Rnf17, Rnf180, Rnf182, Rnf19a, Rnf19b,
Rnf20, Rnf207, Rnf213, Rnf216, Rnf31, Rnf41, Rnf8, Rnft1, Rnft2, Rngtt, Rnh1, Robo1, Rock1, Rock2, Rogdi, Ror1, Rorb, Rorc, Rp1, Rpa3, Rpap1, Rpf2, Rph3a, Rpl10, Rpl10a,
Rpl13, Rpl22, Rpl23a, Rpl24, Rpl3, Rpl38, Rpl4, Rpl6, Rpl9, Rplp0, Rplp2, Rpn1, Rpn2, Rprd1a, Rps21-ps1, Rps4x-ps13, Rps6, Rps6ka3, Rps6kb2, Rps6kc1, Rps6kl1, Rps7, Rps9, Rptor, Rpusd3,
Rragd, Rrbp1, Rreb1, Rrm1, Rrp12, Rrp7a, Rrp9, Rsf1, Rsl1d1, Rsph3, Rsu1, RT1-A2, RT1-CE16, RT1-Db1, RT1-DMa, RT1-DMb, RT1-DOa, RT1-Hb-ps1, RT1-M3-1, Rtca, Rtcb, Rtf1, Rtf2, Rtl9, Rtn1,
Rtn2, Rtn3, Rtn4ip1, Rtraf, Rttn, Rufy3, Rusc2, Ruvbl1, Ruvbl2, Rwdd1, Rwdd2b, Rxrb, Rxrg, Rxylt1, Ryk, S100a16, S100pbp, Sack1d, Sacm1l, Safb2, Sall3, Samd10, Samd12, Samd3, Samd4a,
Samd9l, Samhd1, Sanbr, Sap130, Sap30, Sap30bp, Sar1a, Sars2, Sart1, Sart3, Sash1, Sass6, Sat1, Satb1, Satb2, Saxo4, Saxo6, Sbf1, Sbno1, Sbspon, Scaf11, Scaf4, Scaf8, Scamp1, Scamp2,
Scamp3, Scamp4, Scamp5, Scap, Scaper, Sccpdh, Scfd1, Scfd2, Sclt1, Scml2, Scml4, Scn5a, Scn8a, Scrib, Scyl1, Scyl2, Sdad1, Sdc2, Sdc3, Sdcbp, Sdk1, Sdk2, Sec14l4, Sec16a, Sec22c,
Sec23a, Sec23b, Sec23ip, Sec24a, Sec24b, Sec24c, Sec31a, Sec31b, Sec63, Secisbp2l, Sel1l, Sel1l3, Selenon, Sema3c, Sema3d, Sema3f, Sema4d, Sema5a, Sema5b, Sema6a, Sema6b, Sema6d, Senp1, Sephs1, Septin14,
Septin2, Septin3, Septin6, Septin8, Serhl2, Serpina3n, Serpina5, Serpinb2, Serpinb5, Serpine1, Serpine2, Serpinf1, Sertad3, Sertad4, Sestd1, Setd1a, Setd2, Setd3, Setd5, Setd7, Setx, Sez6l, Sez6l2, Sf3a3, Sf3b2,
Sf3b3, Sfi1, Sfmbt1, Sfr1, Sfxn3, Sfxn4, Sfxn5, Sgcz, Sgip1, Sgk1, Sgms1, Sgo2, Sgpl1, Sgsh, Sgsm2, Sgtb, Sh2b1, Sh2d2a, Sh2d3a, Sh2d3c, Sh2d4a, Sh3bp1, Sh3gl2, Sh3kbp1, Sh3pxd2b,
Shank1, Shc1, Shc4, Shcbp1l, Shisa5, Shld2, Shmt2, Shprh, Shq1, Shroom1, Sidt2, Siglec1, Sil1, Sin3a, Sipa1l1, Sipa1l2, Sipa1l3, Sirt1, Sirt2, Sirt5, Six4, Skic3, Skil, Skor1, Skp2,
Sla2, Slamf9, Slbp, Slc10a1, Slc10a3, Slc10a7, Slc12a2, Slc12a6, Slc12a7, Slc12a8, Slc13a4, Slc14a1, Slc15a3, Slc16a14, Slc16a3, Slc17a9, Slc18b1, Slc1a1, Slc1a7, Slc20a2, Slc22a1, Slc22a15, Slc22a23, Slc22a25, Slc23a2,
Slc25a1, Slc25a12, Slc25a13, Slc25a14, Slc25a16, Slc25a21, Slc25a22, Slc25a25, Slc25a26, Slc25a28, Slc25a3, Slc25a37, Slc25a46, Slc25a53, Slc26a11, Slc26a7, Slc27a5, Slc2a10, Slc2a12, Slc2a4rg, Slc2a5, Slc2a8, Slc30a7, Slc35b1, Slc35b4,
Slc35c1, Slc35d1, Slc35d4, Slc35f2, Slc35f3, Slc36a3, Slc37a2, Slc37a3, Slc38a1, Slc38a10, Slc38a12, Slc38a2, Slc38a6, Slc39a11, Slc39a5, Slc39a6, Slc41a1, Slc43a1, Slc43a2, Slc43a3, Slc44a2, Slc44a3, Slc44a5, Slc47a1, Slc49a4,
Slc4a2, Slc4a3, Slc4a4, Slc4a5, Slc4a8, Slc50a1, Slc52a2, Slc5a10, Slc5a11, Slc5a6, Slc5a9, Slc66a1, Slc66a2, Slc67a2, Slc68a1, Slc6a18, Slc6a6, Slc6a8, Slc6a9, Slc71a1, Slc75a1, Slc7a1, Slc7a10, Slc7a7, Slc7a8,
Slc8a1, Slc8a2, Slc9a1, Slc9a8, Slc9b2, Slc9c2, Slc9d1, Slco2b1, Slco3a1, Slco6b1, Slf1, Slf2, Slit2, Slit3, Slk, Sltm, Slx4ip, Smad2, Smagp, Smarca1, Smarca2, Smarca4, Smarcal1, Smarcb1, Smarcc1,
Smarcc2, Smarcd2, Smc1a, Smc6, Smchd1, Smdt1, Smg1, Smg5, Smg7, Smg8, Smoc1, Smoc2, Smpd1, Smtn, Smtnl1, Smu1, Smurf2, Smyd3, Smyd5, Snap25, Snap29, Snap47, Snap91, Snapc4, Sncaip,
Snd1, Snhg7, Snrk, Snrnp200, Snrnp40, Snrpa, Snrpa1, Snrpb2, Snrpd2, Snrpe, Sntg1, Sntg2, Snx1, Snx14, Snx16, Snx17, Snx19, Snx21, Snx27, Snx30, Snx8, Snx9, Sobp, Socs4, Son,
Sorbs1, Sorbs3, Sorcs1, Sorcs2, Sorl1, Sos2, Sox13, Sox30, Sox6, Sox9, Sp100, Sp110, Sp140, Sp4, Spaca3, Spag1, Spag17, Spag6, Spag8, Spag9, Sparc, Sparcl1, Spast, Spata13, Spata17,
Spata2, Spata6, Spata6l, Spats2l, Spdl1, Spdya, Spef2, Speg, Spen, Spi1, Spib, Spidr, Spin1, Spink4, Spink5, Spire1, Spire2, Spn, Spns2, Spns3, Spocd1, Sppl2a, Sppl2b, Sppl3, Spred1,
Spred2, Spred3, Sprtn, Spryd7, Spta1, Sptbn1, Sptbn4, Sptbn5, Sptlc2, Sra1, Srcap, Srebf2, Srf, Srgap1, Srgap3, Srm, Srp54a, Srpk2, Srpk3, Srpra, Srsf6, Srsf7, Ssb, Ssbp2, Ssbp3,
Ssh1, Ssh2, Ssh3, Ssr2, Ssrp1, Ssx2ip, St13, St18, St3gal2, St3gal3, St3gal5, St3gal6, St6gal2, St8sia1, St8sia5, St8sia6, Stab1, Stab2, Stac, Stac3, Stag1, Stag2, Stag3, Stam, Stambpl1,
Stard13, Stard3, Stard3nl, Stat1, Stat2, Stat4, Stau1, Steap3, Stim2, Stk10, Stk11ip, Stk25, Stk26, Stk31, Stk36, Stk38, Stk38l, Stmn1, Stom, Stoml3, Ston2, Stox2, Stra6, Strbp, Strn,
Sts, Stx12, Stx18, Stx5, Stx6, Stx8, Stxbp1, Stxbp2, Stxbp3, Stxbp4, Stxbp5, Stxbp5l, Styxl1, Sucla2, Suclg1, Suco, Sulf1, Sulf2, Sult1c2a, Sumf2, Sumo3, Sun2, Supt16h, Supt20h, Supt3h,
Supt5h, Supt6h, Supt7l, Surf2, Surf4, Susd4, Sv2a, Svep1, Sybu, Syce1, Syce2, Sycp2, Sycp3, Sympk, Syncrip, Syne2, Syngr3, Syngr4, Synj1, Synj2, Synrg, Syp, Syt1, Syt16, Syt5,
Sytl1, Sytl4, Sytl5, Szt2, Tacc3, Tacr1, Tacr2, Tada1, Taf1, Taf11, Taf15, Taf1a, Taf4, Taf4b, Taf9b, Tafa4, Tafa5, Tafazzin, Tamm41, Tanc2, Tango6, Taok2, Taok3, Tap1, Tap2,
Tapbp, Tarbp1, Tars1, Tars2, Tars3, Tas1r1, Tasor, Tasor2, Tasp1, Tatdn2, Tatdn3, Tbc1d1, Tbc1d10a, Tbc1d10c, Tbc1d13, Tbc1d14, Tbc1d15, Tbc1d17, Tbc1d2, Tbc1d20, Tbc1d22a, Tbc1d2b, Tbc1d32, Tbc1d4, Tbc1d5,
Tbc1d8b, Tbc1d9, Tbc1d9b, Tbcd, Tbk1, Tbkbp1, Tbl1xr1, Tbl3, Tbrg4, Tbx18, Tbx2, Tbx20, Tbx5, Tbxas1, Tcea2, Tcerg1, Tcf12, Tcf25, Tcf4, Tcf7, Tcirg1, Tcof1, Tcp1, Tcp11l2, Tctn1,
Tdrd7, Tdrd9, Tdrkh, Tec, Tecpr2, Tedc2, Telo2, Tenm1, Tenm3, Tenm4, Tent4b, Tep1, Tepsin, Tesmin, Tet1, Tex10, Tex261, Tex264, Tf, Tfap4, Tfb1m, Tfb2m, Tfe3, Tfg, Tfpt,
Tfr2, Tgds, Tgfb1, Tgfbr1, Tgfbrap1, Tgm1, Tgs1, Thada, Thap4, Thbs1, Themis2, Thg1l, Thoc2, Thoc5, Thrap3, Thsd7b, Thumpd2, Tia1, Tial1, Tiam1, Tiam2, Ticrr, Tie1, Timd4, Timeless,
Timm10b, Timm17a, Timm21, Timm44, Timm50, Timmdc1, Timp2, Tinf2, Tjp1, Tjp3, Tk2, Tkt, Tktl1, Tlcd3a, Tlcd5, Tle3, Tle4, Tln1, Tln2, Tlr5, Tm2d2, Tm2d3, Tm7sf3, Tm9sf1, Tm9sf3,
Tm9sf4, Tmbim6, Tmc6, Tmc7, Tmcc1, Tmed10, Tmem106a, Tmem108, Tmem116, Tmem117, Tmem120b, Tmem135, Tmem141, Tmem144, Tmem145, Tmem147, Tmem14a, Tmem150c, Tmem163, Tmem165, Tmem167a, Tmem17, Tmem175, Tmem178a, Tmem181,
Tmem184b, Tmem19, Tmem205, Tmem209, Tmem214, Tmem234, Tmem237, Tmem245, Tmem248, Tmem254, Tmem255a, Tmem259, Tmem260, Tmem39a, Tmem39b, Tmem41a, Tmem44, Tmem59, Tmem62, Tmem63a, Tmem65, Tmem71, Tmem87a, Tmem9, Tmem91,
Tmem94, Tmem97, Tmf1, Tmod2, Tmprss12, Tmprss9, Tmt1a, Tmt1b, Tmtc2, Tmtc3, Tmub1, Tmx1, Tmx3, Tnfaip1, Tnfaip3, Tnfrsf1a, Tnfrsf4, Tnfrsf8, Tnfsf13b, Tnik, Tnip1, Tnip2, Tnip3, Tnk2, Tnks2,
Tnni1, Tnpo1, Tnpo2, Tnpo3, Tnr, Tnrc6a, Tnrc6c, Toe1, Tom1, Tom1l1, Tomm20l, Tomm40, Tomm40l, Tonsl, Top2a, Top3a, Top3b, Top6bl, Topbp1, Tox4, Tp53bp1, Tpcn1, Tpcn2, Tpgs2, Tpm1,
Tpm4, Tpmt, Tpp1, Tpp2, Tpra1, Tprn, Tpst2, Tpte2, Tra2a, Tra2b, Trabd, Traf1, Traf2, Traf3, Traf3ip3, Traf4, Traf7, Trafd1, Trak1, Tram1, Trank1, Trap1, Trappc10, Trappc11, Trappc13,
Trappc2l, Trappc6a, Trappc8, Trappc9, Trdmt1, Trerf1, Trhde, Trib2, Trim14, Trim21, Trim24, Trim27, Trim3, Trim33, Trim36, Trim37, Trim40, Trim44, Trim47, Trim54, Trim65, Trim67, Trim68, Trim8, Trio,
Trip12, Trip4, Trip6, Trmt1, Trmt10a, Trmt10b, Trmt10c, Trmt1l, Trmt2b, Trmt6, Trmu, Trnt1, Troap, Trpc1, Trpc4ap, Trpc5, Trpc7, Trpm1, Trpm2, Trpm3, Trpm4, Trpm6, Trpm7, Trpm8, Trpt1,
Trpv2, Trpv4, Tsc1, Tsen54, Tsga10, Tshz2, Tsn, Tsnare1, Tsnaxip1, Tspan18, Tspan32, Tspan4, Tspan5, Tspan6, Tspan7, Tspan9, Tspear, Tspoap1, Tsr3, Tstd2, Ttbk2, Ttc13, Ttc16, Ttc17, Ttc21a,
Ttc21b, Ttc3, Ttc38, Ttc39b, Ttc39c, Ttc5, Ttc7a, Ttf1, Tti1, Tti2, Ttk, Ttl, Ttll12, Ttll4, Ttll5, Ttll7, Ttn, Ttpal, Ttyh3, Tuba1b, Tubb4b, Tubd1, Tubg2, Tubgcp2, Tubgcp6,
Tufm, Tulp2, Tulp4, Tusc3, Tut7, Twsg1, Txlnb, Txlng, Txn1, Txndc11, Txndc17, Txnrd1, Tyk2, Tymp, Tyms, Tyro3, Tyw1, U2af1l4, Uaca, Uba1, Uba2, Uba52, Uba6, Ubac2, Ubald2,
Ubap2, Ubap2l, Ubash3a, Ube2a, Ube2j2, Ube2l3, Ube2o, Ube3b, Ube3c, Ube3d, Ube4a, Ube4b, Ubl7, Ubn1, Ubr1, Ubr2, Ubr5, Ubxn11, Ubxn2a, Ubxn4, Uck1, Uckl1, Ufm1, Ugcg, Ugdh,
Uggt2, Uhmk1, Uhrf1, Uhrf2, Uimc1, Ulk1, Ulk2, Ulk4, Unc45a, Unc50, Unc5c, Unc79, Unc80, Ung, Unkl, Upf1, Upf2, Uqcrc1, Usf2, Ush2a, Ushbp1, Usp10, Usp11, Usp13, Usp19,
Usp20, Usp21, Usp24, Usp28, Usp3, Usp31, Usp33, Usp34, Usp36, Usp42, Usp45, Usp47, Usp48, Usp50, Usp53, Usp54, Usp7, Usp9x, Usp9y, Uspl1, Utp11, Utp18, Utp6, Utrn, Uty,
Uvrag, Uvssa, Uxs1, Vac14, Vangl1, Vapa, Vars2, Vat1l, Vav1, Vav2, Vcpip1, Vdac2, Vegfb, Veph1, Vill, Virma, Vit, Vopp1, Vps13a, Vps13b, Vps13c, Vps13d, Vps18, Vps26a, Vps26b,
Vps35, Vps35l, Vps37a, Vps39, Vps41, Vps50, Vps51, Vps54, Vps8, Vrk2, Vrtn, Vsig10, Vstm4, Vsx1, Vwa3a, Vwa3b, Vwa5a, Vwa8, Vwce, Vwf, Wars1, Was, Wasf3, Wasl, Wbp4,
Wdfy2, Wdfy3, Wdhd1, Wdpcp, Wdr1, Wdr13, Wdr19, Wdr25, Wdr3, Wdr31, Wdr35, Wdr43, Wdr44, Wdr48, Wdr54, Wdr59, Wdr62, Wdr7, Wdr70, Wdr72, Wdr73, Wdr75, Wdr76, Wdr81, Wdr83,
Wdr91, Wdsub1, Wfdc17, Whr1, Wipf1, Wiz, Wnk2, Wnk3, Wnt10a, Wrap53, Wrn, Wrnip1, Wwc2, Wwc3, Wwp2, Xbp1, Xirp1, Xirp2, Xist, Xkr4, Xkr6, Xkr9, Xpnpep1, Xpnpep2, Xpo1,
Xpo4, Xpo5, Xpo6, Xpo7, Xpot, Xrcc1, Xrcc6, Xrn1, Xrn2, Xrra1, Xylb, Xylt1, Yars2, Yeats2, Yif1a, Yif1b, Yipf3, Yjefn3, Ylpm1, Yme1l1, Ypel1, Ythdc2, Ythdf1, Ythdf2, Ythdf3,
Ywhae, Ywhaq, Zan, Zbbx, Zbtb3, Zbtb39, Zbtb40, Zbtb41, Zbtb44, Zbtb8a, Zc3h11d, Zc3h14, Zc3h18, Zc3h4, Zc3h6, Zc3h7a, Zc3hav1, Zc3hc1, Zcchc17, Zcchc24, Zcchc4, Zcwpw1, Zcwpw2, Zdhhc18, Zdhhc2,
Zdhhc21, Zdhhc23, Zdhhc3, Zdhhc5, Zdhhc6, Zdhhc7, Zeb1, Zeb2, Zer1, Zfand5, Zfat, Zfc3h1, Zfp106, Zfp13, Zfp14, Zfp143, Zfp157, Zfp184, Zfp207, Zfp212, Zfp213, Zfp217, Zfp236, Zfp248, Zfp267,
Zfp27, Zfp276, Zfp28, Zfp280c, Zfp280d, Zfp282, Zfp287, Zfp3, Zfp317, Zfp326, Zfp330, Zfp335, Zfp346, Zfp35, Zfp367, Zfp385d, Zfp410, Zfp414, Zfp418, Zfp426, Zfp445, Zfp46, Zfp462, Zfp502, Zfp507,
Zfp516, Zfp521, Zfp526, Zfp536, Zfp592, Zfp606, Zfp608, Zfp609, Zfp638, Zfp639, Zfp64, Zfp647, Zfp652, Zfp687, Zfp692, Zfp703, Zfp707, Zfp710, Zfp719, Zfp746, Zfp780b, Zfp786, Zfp804a, Zfp804b, Zfp827,
Zfp846, Zfp862, Zfp951, Zfx, Zfyve16, Zfyve26, Zfyve28, Zgpat, Zgrf1, Zhx2, Zkscan3, Zmat5, Zmiz1, Zmiz2, Zmym1, Zmym4, Zmym6, Zmynd12, Zmynd15, Zmynd19, Zmynd8, Znf235, Znf408, Znf48, Znf599l-ps1,
Znf740, Znrd2, Zranb3, Zscan22, Zscan25, Zswim5, Zswim8, Zup1, Zwilch, Zwint, Zyg11b, Zyx, Zzef1

Disease: melanoma
A cell type cancer that has material basis in abnormally proliferating cells derives from melanocytes which are found in skin, the bowel and the eye.
Identifier: DOID:1909
Synonyms: Malignant Melanoma; malignant melanomas; Malignant Melanoma, Somatic; melanomas; naevocarcinoma
Parent terms: is a cell type cancer; is a Nevi and Melanomas
Child terms with annotated genes: melanoma and neural system tumor syndrome (1); amelanotic melanoma (1); uveal melanoma (797); familial melanoma (13); skin melanoma (56); Skin/Hair/Eye Pigmentation, Variation In, 3 (1); Experimental Melanoma (23); Melanoma-Pancreatic Cancer Syndrome (1)
